MAP4K4
Homo sapiens, Harmonizome dataset NURSA Protein-Protein Interactions

mitogen-activated protein kinase kinase kinase kinase 4. The protein encoded by this gene is a member of the serine/threonine protein kinase family. This kinase has been shown to specifically activate MAPK8/JNK. The activation of MAPK8 by this kinase is found to be inhibited by the dominant-negative mutants of MAP3K7/TAK1, MAP2K4/MKK4, and MAP2K7/MKK7, which suggests that this kinase may function through the MAP3K7-MAP2K4-MAP2K7 kinase cascade, and mediate the TNF-alpha signaling pathway. Alternatively spliced transcript variants encoding different isoforms have been identified. [provided by RefSeq, Jul 2008] (NCBI Entrez Gene Database, 9448)

Link: http://www.ncbi.nlm.nih.gov/gene/9448
Set type: interacting protein
Association: protein-protein associations by co-occurrence of proteins in complexes recovered using IP-MS
Measurement: protein complex by immuno-precipitation followed by mass spectrometry

Genes (10):
BCAM, GALNT5, CPD, PIH1D2, TLNRD1, TRIM39, EPM2A, DNAJC5B, MAP6, ANKRD11
